Organism: Homo sapiens
Source: Harmonizome dataset HMDB Metabolites of Enzymes
Set type: metabolite
Association: protein-metabolite associations by manual literature curation
Measurement: association by literature curation

Genes (34):
APOA1, APOA4, APOA5, APOB, APOC3, APOE, CD36, CEL, CES1, CETP, CPT1A, CPT1B, CPT2, DGAT1, DGAT2, LIPA, LIPC, LIPE, LIPF, LIPG, LPL, MGLL, MOGAT1, MOGAT2, MOGAT3,
MTTP, P4HB, PLB1, PNLIP, PNLIPRP1, PNLIPRP2, PNPLA3, PNPLA4, SLC27A1

Gene set: TG(22:1(13Z)/20:4(5Z,8Z,11Z,14Z)/22:4(7Z,10Z,13Z,16Z))
Link: http://www.hmdb.ca/metabolites/HMDB51739
